Organism: Homo sapiens
Source: Alliance of Genome Resources disease annotations
Evidence codes: IAGP association of genotype and phenotype

Associated genes (1):
- RMP64 (ribonuclease MRP subunit p64): implicated, IAGP

Disease: anauxetic dysplasia 3
A spondyloepimetaphyseal dysplasia that is characterized by severe short stature, brachydactyly, skin laxity, joint hypermobility, and joint dislocations and that has material basis in homozygous mutation in the NEPRO gene on chromosome 3q13.
Identifier: DOID:0080963
Synonyms: ANXD3; NEPRO-RELATED CONDITION
Parent terms: is a autosomal recessive disease; is a anauxetic dysplasia
